DDX27 (Homo sapiens): relations recorded in curated interaction databases

DDX27 interacts with AATK (IntAct/BioGRID) [PMID 35384245]; ABT1 (BioGRID) [PMID 33961781]; ACE2 (BioGRID) [PMID 36057605]; ADARB1 (BioGRID) [PMID 33961781]; ANLN (BioGRID) [PMID 31586073]; ANOS1 (BioGRID) [PMID 33961781]; APEX1 (BioGRID) [PMID 34079125]; API5 (BioGRID) [PMID 22939629, 27684187]; APOBEC3C (BioGRID) [PMID 33961781]; ARHGAP24 (BioGRID) [PMID 36168627]; ARRB1 (IntAct/BioGRID) [PMID 17353931]; ARRB2 (IntAct/BioGRID) [PMID 17353931]; ASF1A (BioGRID) [PMID 34079125]; ATP1A1 (BioGRID) [PMID 35681168]; AURKAIP1 (IntAct/BioGRID) [PMID 29568061]; AXL (IntAct/BioGRID) [PMID 35384245]; BCAR1 (BioGRID) [PMID 33001583]; BOP1 (BioGRID) [PMID 25825154]; BRD4 (BioGRID) [PMID 30554943]; CBX6 (BioGRID) [PMID 33961781]; CCDC137 (BioGRID) [PMID 33961781]; CCDC140 (BioGRID) [PMID 33961781]; CCNF (BioGRID) [PMID 33729478]; CDC14A (BioGRID) [PMID 28675297]; CDC14B (IntAct/BioGRID) [PMID 27880917].
DDX27 interacts with CDK9 (BioGRID) [PMID 26209609]; CFTR (IntAct) [PMID 36012204]; CGAS (BioGRID) [PMID 30471916]; CHD3 (BioGRID) [PMID 28977666]; CHD4 (BioGRID) [PMID 28977666]; CHMP4C (BioGRID) [PMID 31586073]; CNBP (IntAct/BioGRID) [PMID 28514442, 33961781]; CTCF (IntAct/BioGRID) [PMID 34591612]; CUL7 (BioGRID) [PMID 24711643]; DCAF13 (BioGRID) [PMID 26344197]; DDR1 (IntAct/BioGRID) [PMID 35384245]; DDRGK1 (BioGRID) [PMID 32807901]; DDX21 (BioGRID) [PMID 33961781]; DDX23 (BioGRID) [PMID 34079125]; DDX24 (BioGRID) [PMID 26344197, 35864588]; DGCR8 (IntAct/BioGRID) [PMID 28514442, 33961781]; DGKZ (BioGRID) [PMID 33961781]; DHX40 (BioGRID) [PMID 34079125]; DKC1 (BioGRID) [PMID 26344197]; DNAJB6 (BioGRID) [PMID 33957083]; DNAJC9 (BioGRID) [PMID 33957083]; DOT1L (BioGRID) [PMID 35850772]; DYNLT1 (BioGRID) [PMID 28718761]; E4F1 (BioGRID) [PMID 33961781]; EED (BioGRID) [PMID 24457600].
DDX27 interacts with EIF2AK2 (IntAct/BioGRID) [PMID 32707033]; EIF6 (BioGRID) [PMID 26344197]; EP300 (BioGRID) [PMID 33742100]; EPHA10 (IntAct/BioGRID) [PMID 35384245]; ESR1 (IntAct/BioGRID) [PMID 21182205, 31527615]; ETV3 (IntAct/BioGRID) [PMID 35140242]; FANCD2 (BioGRID) [PMID 31180492]; FBL (IntAct/BioGRID) [PMID 26344197, 29568061, 34079125]; FGFBP1 (BioGRID) [PMID 33961781]; FGFR2 (IntAct/BioGRID) [PMID 35384245]; FGFR3 (IntAct/BioGRID) [PMID 35384245]; FLT1 (IntAct/BioGRID) [PMID 35384245]; FLT3 (IntAct/BioGRID) [PMID 35384245]; FLT4 (IntAct/BioGRID) [PMID 35384245]; FTSJ3 (BioGRID) [PMID 26344197]; FZR1 (BioGRID) [PMID 33306668]; GABARAP (IntAct) [PMID 20562859]; GPATCH4 (IntAct/BioGRID) [PMID 28514442, 33961781]; GRSF1 (BioGRID) [PMID 32877691]; GRWD1 (BioGRID) [PMID 29991511]; H1-1 (BioGRID) [PMID 26186194]; H1-2 (BioGRID) [PMID 33961781]; H1-4 (IntAct/BioGRID) [PMID 28514442, 33961781]; H1-5 (BioGRID) [PMID 33961781]; H1-6 (IntAct/BioGRID) [PMID 28514442, 33961781].
DDX27 interacts with H2AB2 (BioGRID) [PMID 33961781]; H2AB3 (BioGRID) [PMID 33961781]; H2AC11 (BioGRID) [PMID 33961781]; H2AC13 (BioGRID) [PMID 33961781]; H2AC15 (BioGRID) [PMID 33961781]; H2AC16 (BioGRID) [PMID 33961781]; H2AC17 (BioGRID) [PMID 33961781]; H2AC4 (BioGRID) [PMID 27248496, 33961781]; H2AC8 (BioGRID) [PMID 27248496, 33961781]; H3C1 (IntAct/BioGRID) [PMID 29568061]; H3C10 (IntAct/BioGRID) [PMID 29568061]; H3C11 (IntAct/BioGRID) [PMID 29568061]; H3C12 (IntAct/BioGRID) [PMID 29568061]; H3C2 (IntAct/BioGRID) [PMID 29568061]; H3C3 (IntAct/BioGRID) [PMID 29568061]; H3C4 (IntAct/BioGRID) [PMID 29568061]; H3C6 (IntAct/BioGRID) [PMID 29568061]; H3C7 (IntAct/BioGRID) [PMID 29568061]; H3C8 (IntAct/BioGRID) [PMID 29568061]; HBP1 (BioGRID) [PMID 29911972]; HDAC11 (IntAct/BioGRID) [PMID 23752268]; HMGN4 (BioGRID) [PMID 33961781]; HNF4A (BIND) [PMID 14988562]; HNRNPU (IntAct/BioGRID) [PMID 26496610]; HSF1 (BioGRID) [PMID 35271311].
DDX27 interacts with IFI16 (IntAct/BioGRID) [PMID 25665578, 25693804]; IL17B (BioGRID) [PMID 33961781]; JUN (IntAct) [PMID 25609649]; KDR (IntAct/BioGRID) [PMID 35384245]; KIF20A (BioGRID) [PMID 31586073]; KIF23 (BioGRID) [PMID 31586073]; KLF12 (IntAct/BioGRID) [PMID 35140242]; KLF15 (IntAct/BioGRID) [PMID 35140242]; KLF16 (IntAct/BioGRID) [PMID 35140242]; KLF5 (IntAct/BioGRID) [PMID 35140242]; KLF6 (IntAct/BioGRID) [PMID 35140242]; KLF8 (IntAct/BioGRID) [PMID 35140242]; KLF9 (IntAct/BioGRID) [PMID 35140242]; KLHL20 (BioGRID) [PMID 33961781]; KRR1 (BioGRID) [PMID 26344197, 33961781]; LGALS9 (BioGRID) [PMID 31995728]; LHX1 (IntAct/BioGRID) [PMID 35140242]; LHX2 (IntAct/BioGRID) [PMID 35140242]; LHX3 (IntAct/BioGRID) [PMID 35140242]; LIN28B (BioGRID) [PMID 33961781]; LMTK3 (IntAct/BioGRID) [PMID 35384245]; LOXL2 (BioGRID) [PMID 31409639]; LRRC59 (BioGRID) [PMID 32788342]; LTK (IntAct/BioGRID) [PMID 35384245]; LYAR (IntAct/BioGRID) [PMID 17353931, 33961781].
DDX27 interacts with MAGEB2 (BioGRID) [PMID 33961781]; MAK16 (IntAct/BioGRID) [PMID 28514442, 33961781]; MAST1 (IntAct/BioGRID) [PMID 32707033]; MCM5 (BioGRID) [PMID 25963833]; MECOM (BioGRID) [PMID 30462309]; MED12 (BioGRID) [PMID 27684187]; MEN1 (BioGRID) [PMID 35850772]; MERTK (IntAct/BioGRID) [PMID 35384245]; MKI67 (IntAct/BioGRID) [PMID 26949251]; MNDA (IntAct/BioGRID) [PMID 25665578]; MTDH (IntAct/BioGRID) [PMID 34591612]; MTF1 (BioGRID) [PMID 28416769]; MYBBP1A (BioGRID) [PMID 33961781]; MYC (BioGRID) [PMID 29467282, 36424410]; MYCN (BioGRID) [PMID 35013218]; NCBP2 (IntAct) [PMID 32960270]; NEIL1 (BioGRID) [PMID 33961781]; NHLH1 (IntAct/BioGRID) [PMID 35140242]; NIFK (BioGRID) [PMID 26186194, 26344197, 34079125]; NLE1 (BioGRID) [PMID 37689310]; NOL12 (IntAct/BioGRID) [PMID 26186194, 28514442, 33961781]; NOP2 (BioGRID) [PMID 33961781]; NOP53 (IntAct/BioGRID) [PMID 28514442, 33961781]; NOP56 (BioGRID) [PMID 26344197, 34079125]; NOP58 (BioGRID) [PMID 26344197].
DDX27 interacts with NPM1 (IntAct/BioGRID) [PMID 26186194, 28514442, 33961781, 35271311]; NPM3 (BioGRID) [PMID 33961781]; NR2C2 (BioGRID) [PMID 30463901]; NR3C1 (BioGRID) [PMID 28611094]; NTM (IntAct/BioGRID) [PMID 30021884]; NTRK1 (BioGRID) [PMID 25921289]; NUDCD2 (IntAct/BioGRID) [PMID 30021884]; NUP43 (BioGRID) [PMID 37689310]; OASL (IntAct/BioGRID) [PMID 30833792, 33961781]; OBSL1 (BioGRID) [PMID 24711643, 31343991]; PARP1 (BioGRID) [PMID 34079125]; PDCD11 (BioGRID) [PMID 33961781]; PES1 (IntAct/BioGRID) [PMID 25825154, 26344197, 28514442, 33961781]; PLEKHA4 (BioGRID) [PMID 31091453]; PNMA8A (BioGRID) [PMID 33961781]; POLR1G (BioGRID) [PMID 34079125]; PPAN (IntAct/BioGRID) [PMID 28514442, 33961781]; PPP1R16A (IntAct/BioGRID) [PMID 16169070]; PRC1 (BioGRID) [PMID 31586073]; PRKN (BioGRID) [PMID 35256949, 35509820]; PRKRA (BioGRID) [PMID 33961781]; PRR11 (IntAct/BioGRID) [PMID 26186194, 28514442, 33961781]; PTBP3 (BioGRID) [PMID 33961781]; PTPN11 (IntAct) [PMID 35384245]; PTPN6 (BioGRID) [PMID 28675297].
DDX27 interacts with PUM3 (BioGRID) [PMID 26344197]; PURG (BioGRID) [PMID 33961781]; RAB11A (IntAct/BioGRID) [PMID 29568061]; RAF1 (BioGRID) [PMID 36244648]; RANBP9 (BioGRID) [PMID 35833506]; RARA (BioGRID) [PMID 26186194, 28514442, 33961781, 35271311]; RBBP6 (BioGRID) [PMID 26344197]; RBM11 (IntAct) [PMID 35914814]; RBM19 (BioGRID) [PMID 26344197, 33961781]; RBM34 (IntAct/BioGRID) [PMID 26344197, 28514442, 33961781]; RBM4B (BioGRID) [PMID 33961781]; REXO4 (BioGRID) [PMID 33961781]; RHOA (BioGRID) [PMID 31871319]; RHOJ (BioGRID) [PMID 31871319]; RICTOR (BioGRID) [PMID 35973513]; RIOK1 (BioGRID) [PMID 21081503]; RNF113A (BioGRID) [PMID 35819319]; RNF151 (BioGRID) [PMID 33961781]; RNF2 (BioGRID) [PMID 24457600]; RNF4 (BioGRID) [PMID 32521226]; RNF43 (BioGRID) [PMID 35676246]; ROR1 (IntAct/BioGRID) [PMID 35384245]; RPL10 (IntAct/BioGRID) [PMID 26496610, 33961781]; RPL10A (BioGRID) [PMID 26186194, 33961781]; RPL11 (BioGRID) [PMID 33961781].
DDX27 interacts with RPL13 (BioGRID) [PMID 33961781]; RPL13A (BioGRID) [PMID 33961781]; RPL14 (IntAct/BioGRID) [PMID 26186194, 28514442, 33961781]; RPL17 (BioGRID) [PMID 33961781]; RPL18 (IntAct/BioGRID) [PMID 28514442, 33961781]; RPL18A (IntAct/BioGRID) [PMID 26344197, 28514442, 33961781]; RPL19 (BioGRID) [PMID 33961781]; RPL22 (BioGRID) [PMID 33961781]; RPL23 (BioGRID) [PMID 26344197]; RPL23A (BioGRID) [PMID 33961781]; RPL23AP32 (BioGRID) [PMID 33961781]; RPL26 (BioGRID) [PMID 33961781]; RPL28 (BioGRID) [PMID 33961781]; RPL3 (BioGRID) [PMID 33961781]; RPL30 (IntAct/BioGRID) [PMID 28514442, 33961781]; RPL31 (BioGRID) [PMID 26344197, 33961781, 34079125]; RPL35 (BioGRID) [PMID 33961781]; RPL36 (BioGRID) [PMID 33961781]; RPL37A (IntAct/BioGRID) [PMID 28514442, 33961781]; RPL4 (BioGRID) [PMID 33961781]; RPL5 (BioGRID) [PMID 26344197]; RPL7A (BioGRID) [PMID 33961781]; RPL7L1 (BioGRID) [PMID 33961781]; RPL8 (BioGRID) [PMID 26186194, 33961781]; RPL9 (BioGRID) [PMID 26344197].
DDX27 interacts with RPL9P7 (BioGRID) [PMID 26344197]; RPL9P8 (BioGRID) [PMID 26344197]; RPLP0 (BioGRID) [PMID 33961781]; RPS10 (BioGRID) [PMID 33961781]; RPS14 (BioGRID) [PMID 33961781]; RPS16 (BioGRID) [PMID 33961781]; RPS19 (BioGRID) [PMID 33961781]; RPS2 (BioGRID) [PMID 33961781]; RPS24 (BioGRID) [PMID 34079125]; RPS3A (BioGRID) [PMID 33961781]; RPS6 (IntAct/BioGRID) [PMID 29568061, 33961781, 34079125]; RPS8 (BioGRID) [PMID 26186194, 33961781]; RPS9 (BioGRID) [PMID 33961781]; RPSA (BioGRID) [PMID 33961781]; RPSA2 (BioGRID) [PMID 33961781]; RRP15 (BioGRID) [PMID 26344197]; RRP1B (IntAct) [PMID 20926688]; RRP8 (IntAct/BioGRID) [PMID 28514442, 33961781]; RUVBL1 (BioGRID) [PMID 26344197]; RYBP (IntAct) [PMID 34316702]; SENP3 (BioGRID) [PMID 26511642]; SH3GLB1 (IntAct) [PMID 20562859]; SIRT6 (BioGRID) [PMID 34244565]; SIRT7 (BioGRID) [PMID 22586326]; SLK (IntAct/BioGRID) [PMID 32707033].
DDX27 interacts with SMURF1 (BioGRID) [PMID 34662580]; SNIP1 (BioGRID) [PMID 30404004]; SNRNP40 (BioGRID) [PMID 37689310]; SOX15 (IntAct/BioGRID) [PMID 35140242]; SOX2 (IntAct/BioGRID) [PMID 34732716, 35140242]; SRP68 (BioGRID) [PMID 26344197]; SRP72 (BioGRID) [PMID 26344197]; SRPK1 (IntAct/BioGRID) [PMID 32707033]; SRPK2 (IntAct/BioGRID) [PMID 32707033, 33961781]; SRPK3 (BioGRID) [PMID 33961781]; SRSF1 (BioGRID) [PMID 33961781]; SRSF4 (BioGRID) [PMID 33961781]; SRSF5 (BioGRID) [PMID 33961781]; SRSF6 (BioGRID) [PMID 33961781]; SSB (BioGRID) [PMID 26344197]; STAU1 (BioGRID) [PMID 23125841, 29395067, 30948266]; SURF6 (BioGRID) [PMID 33961781]; SYK (IntAct/BioGRID) [PMID 32707033]; SYNCRIP (IntAct/BioGRID) [PMID 28514442, 33961781]; TARBP2 (BioGRID) [PMID 24778252]; TECTB (BioGRID) [PMID 33961781]; TEK (IntAct/BioGRID) [PMID 35384245]; TGFBR2 (BioGRID) [PMID 28443643]; TIPARP (BioGRID) [PMID 35439318]; TLX2 (IntAct/BioGRID) [PMID 35140242].
DDX27 interacts with TOMM70 (IntAct/BioGRID) [PMID 30021884]; TP53 (BioGRID) [PMID 32807901]; TRIM25 (BioGRID) [PMID 29117863]; TRIM67 (BioGRID) [PMID 36215168]; UTP14A (BioGRID) [PMID 26344197]; UTP23 (BioGRID) [PMID 33961781]; WDR12 (BioGRID) [PMID 25825154, 35271311]; WDR46 (BioGRID) [PMID 28514442, 33961781]; WDR5 (BioGRID) [PMID 33022573]; WWP2 (BioGRID) [PMID 31048545]; XPC (IntAct) [PMID 34591642]; YBX2 (BioGRID) [PMID 33961781]; YWHAG (IntAct/BioGRID) [PMID 20936779]; ZBTB47 (BioGRID) [PMID 33961781]; ZBTB48 (BioGRID) [PMID 33961781]; ZC3H10 (BioGRID) [PMID 33961781]; ZC3H18 (BioGRID) [PMID 29298432]; ZC3H3 (BioGRID) [PMID 33961781]; ZC3HAV1 (IntAct/BioGRID) [PMID 28514442, 33961781]; ZNF330 (BioGRID) [PMID 34079125]; ZNF346 (BioGRID) [PMID 33961781]; ZNF467 (BioGRID) [PMID 33961781]; ZNF48 (BioGRID) [PMID 33961781]; ZNF512 (BioGRID) [PMID 33961781]; ZNF512B (BIND) [PMID 15231748].
DDX27 interacts with ZNF524 (BioGRID) [PMID 33961781]; ZNF668 (BioGRID) [PMID 33961781]; ZNF692 (IntAct/BioGRID) [PMID 28514442, 33961781]; ZNF71 (IntAct/BioGRID) [PMID 28514442, 33961781]; ZNF746 (BioGRID) [PMID 25315684]; ZNFX1 (IntAct/BioGRID) [PMID 26496610]; ZRANB1 (BioGRID) [PMID 35944360].
DDX27 is in a complex with BOP1 (CORUM) [PMID 25825154]; PES1 (CORUM) [PMID 25825154]; WDR12 (CORUM) [PMID 25825154].